Gene list: Brain Aneurysm
Species: Homo sapiens
Database: Enrichr library DisGeNET
Set type: genes associated with a disease
Resource: https://www.disgenet.org

Genes (28):
ACSM3 ACTA2 ANKRD44 ANKRD44-IT1 BOLL CARD11 CARHSP1 CCDC80 CDKN2B-AS1 CNNM2 COL3A1 COL4A1 FBN1 FHIT GAA GANAB HLCS IQSEC1 LINC00558 NCF1 NOS3 PCNT PLOD3 PROM1 RP1
SLC35F3 STARD13 STAT1
